Sterol metabolism
Homo sapiens, Human Protein Atlas

Genes (74):
GBA1 SCAP MBTPS1 LDLRAP1 LIMA1 MSMO1 CYP2C9 INSIG1 SOAT1 NPC2 CYB5R3 LCAT GBA2 CYP2D6 SOAT2 DHCR7 LIPE CYP1A2 NPC1 CETP INSIG2 FDXR IDI2 CYP27A1 FDFT1
LBR SREBF2 HDLBP EBP CYP51A1 PCSK9 NSDHL CYP39A1 DISP3 ERG28 HMGCS1 CYB5R1 APOF HMGCR CYP11A1 APOA1 SC5D MVD FDX1 CUBN HMGCS2 IDI1 ABCA1 PRKAA2 PRKAA1
CYP7B1 APOB TM7SF2 CH25H APOBR PMVK LDLR VLDLR APOE MBTPS2 CYP7A1 CYB5R2 CYP3A4 APOL1 CYP46A1 NFE2L1 ARV1 MVK NPC1L1 FDPS DHCR24 ERLIN2 SREBF1 ERLIN1
